Organism: Homo sapiens
Source: Alliance of Genome Resources disease annotations
Evidence codes: IDA direct assay; IEA electronic annotation; IEP expression pattern

Associated genes (17):
- CSF1R (colony stimulating factor 1 receptor): implicated via orthology, IEA based on Csf1r (Rno)
- ACKR1 (atypical chemokine receptor 1 (Duffy blood group)): marker, IEP PMID:11012889
- CCL3L1 (C-C motif chemokine ligand 3 like 1): marker via orthology, IEA based on Ccl3 (Rno)
- FCGR2A (Fc gamma receptor IIa): implicated via orthology, IEA based on Fcgr2a (Rno)
- CCL3L3 (C-C motif chemokine ligand 3 like 3): marker via orthology, IEA based on Ccl3 (Rno)
- CCR5 (C-C motif chemokine receptor 5): marker, IEP PMID:11012889
- IL1B (interleukin 1 beta): implicated via orthology, IEA based on Il1b (Rno)
- MMP9 (matrix metallopeptidase 9): marker via orthology, IEA based on Mmp9 (Rno)
- IL1RN (interleukin 1 receptor antagonist): implicated, IDA PMID:7637259
- JUND (JunD proto-oncogene, AP-1 transcription factor subunit): marker via orthology, IEA based on Jund (Rno)
- MMP3 (matrix metallopeptidase 3): marker via orthology, IEA based on Mmp3 (Rno)
- CCL2 (C-C motif chemokine ligand 2): implicated via orthology, IEA based on Ccl2 (Rno)
- CCL3 (C-C motif chemokine ligand 3): marker, IEP PMID:18846416 | marker via orthology, IEA based on Ccl3 (Rno)
- MAGI2 (membrane associated guanylate kinase, WW and PDZ domain containing 2): marker via orthology, IEA based on Magi2 (Rno)
- MTOR (mechanistic target of rapamycin kinase): implicated via orthology, IEA based on Mtor (Rno)
- MMP12 (matrix metallopeptidase 12): marker via orthology, IEA based on Mmp12 (Rno)
- CCL18 (C-C motif chemokine ligand 18): marker via orthology, IEA based on Ccl3 (Rno)

Disease: crescentic glomerulonephritis
A syndrome of the kidney that is characterized by a rapid loss of renal function involving severe injury to the kidneys' glomeruli, with many of the glomeruli containing characteristic glomerular crescents (crescent-shaped scars).
Identifier: DOID:13139
Synonyms: RPGN
Parent terms: is a acute proliferative glomerulonephritis; is a syndrome; is a rapidly progressive glomerulonephritis
